Mytilus galloprovincialis: curated Gene Ontology annotations
Source: UniProt-GOA
Evidence codes: EXP inferred from experiment; IDA direct assay

galactose binding (molecular function, GO:0005534)
- B3EWR1 (Alpha-D-galactose-binding lectin): enables, IDA PMID:23093409

killing of cells of another organism (biological process, GO:0031640)
- B3EWR1: involved in, IDA PMID:23093409

extracellular region (cellular component, GO:0005576)
- P86853 (Mytilin-1): located in, EXP PMID:21643827
- P86855 (Perlwapin-like protein): located in, EXP PMID:21643827
- P86854 (Perlucin-like protein): located in, EXP PMID:21643827
